Acrania
Homo sapiens, Harmonizome dataset DisGeNET Gene-Disease Associations

Link: https://www.disgenet.org/browser/0/1/0/C0702169
Set type: disease
Association: gene-disease associations curated from genetic association studies
Measurement: genetic association by data aggregation from genome-wide association and other genetic association studies

Genes (31):
- IFNG (interferon gamma)
- FOLR2 (folate receptor beta)
- FOLR1 (folate receptor alpha)
- ALX1 (ALX homeobox 1)
- CCL2 (C-C motif chemokine ligand 2)
- FUZ (fuzzy planar cell polarity protein)
- ZIC5 (Zic family zinc finger 5)
- PAX3 (paired box 3)
- GLI3 (GLI family zinc finger 3)
- PYY (peptide YY)
- MTHFR (methylenetetrahydrofolate reductase)
- TRAF4 (TNF receptor associated factor 4)
- NAT2 (N-acetyltransferase 2)
- CSF2 (colony stimulating factor 2)
- MTHFD1 (methylenetetrahydrofolate dehydrogenase, cyclohydrolase and formyltetrahydrofolate synthetase 1)
- RRM1 (ribonucleotide reductase catalytic subunit M1)
- CYP1A2 (cytochrome P450 family 1 subfamily A member 2)
- VANGL2 (VANGL planar cell polarity protein 2)
- BHMT (betaine--homocysteine S-methyltransferase)
- RAB11FIP3 (RAB11 family interacting protein 3)
- INS (insulin)
- ZIC2 (Zic family zinc finger 2)
- GRHL3 (grainyhead like transcription factor 3)
- SKI (SKI proto-oncogene)
- VANGL1 (VANGL planar cell polarity protein 1)
- NPY1R (neuropeptide Y receptor Y1)
- CECR2 (CECR2 histone acetyl-lysine reader)
- PRSS8 (serine protease 8)
- GHRL (ghrelin and obestatin prepropeptide)
- TBXT (T-box transcription factor T)
- SPINT2 (serine peptidase inhibitor, Kunitz type 2)
